# alpha-amylase activity

Organism: Mus musculus
Source: Gene Ontology annotations
Aspect: molecular function
Evidence codes: IBA biological aspect of ancestor; IEA electronic annotation; ISO sequence orthology; ISS sequence or structural similarity

Catalysis of the endohydrolysis of (1->4)-alpha-D-glucosidic linkages in polysaccharides containing three or more alpha-(1->4)-linked D-glucose units.

Genes annotated directly (3):
- Amy1 (amylase 1, salivary): enables, IEA; ISS; IBA; ISO
- Amy2a5 (amylase 2a5): enables, IEA; ISS; IBA; ISO
- Amy2a1 (amylase 2a1): enables, IEA; IBA; ISO

Identifier: GO:0004556
Parent terms: is a amylase activity
